# resistance to chemicals: decreased (tetracaine)

Organism: Saccharomyces cerevisiae S288C
Source: Saccharomyces Genome Database phenotype annotations

Genes whose perturbation gives this phenotype (2):
- LAS21 (mannose-ethanolamine phosphotransferase LAS21): conditional, classical genetics PMID:10333567
- KOG1 (ubiquitin-binding TORC1 subunit KOG1): unspecified, classical genetics PMID:16394584

Parent terms: is a resistance to chemicals: decreased
